GO term: establishment of petal orientation
Species: Arabidopsis thaliana
Database: Gene Ontology annotations
Description: The process that determines the orientation of petals with reference to the central axis.
Identifier: GO:0048498
Parent terms: is a establishment of floral organ orientation; part of petal morphogenesis
Aspect: biological process
Evidence codes: IMP mutant phenotype

Genes annotated directly (1):
- PTL (Duplicated homeodomain-like superfamily protein): acts upstream of or within, IMP PMID:10572040
